Csrnp1 (cysteine-serine-rich nuclear protein 1)
Mus musculus, DoRothEA, low-confidence levels D and E

Confidence scale: A (highest, curated) to E (lowest, predicted from motifs or co-expression)

Confidence E, positive mode of regulation (160):
Ackr3, Adamts1, Adamts4, Apold1, Areg, Arid5a, Arl5b, Atf3, Atg101, Avpi1, Bcl3, Bhlhe40, Bmp2, Btg2, Caskin2, Ccdc9, Ccnl1, Cdkn1a, Cebpb, Cebpd, Chmp1b, Coq10b, Csf3, Cyb561d1, Dcun1d3,
Dusp1, Dusp5, Dusp8, Egr1, Egr2, Egr3, Eif4a1, Emd, Emp1, Erf, Errfi1, Ets2, Fancf, Fos, Fosb, Fosl1, Fosl2, Gadd45b, Gem, Gpr3, Gtpbp1, Has1, Hbegf, Icam1, Ift70a1,
Ift70a2, Ift70b, Il6, Itpkc, Itprip, Josd1, Junb, Jund, Kbtbd6, Kbtbd7, Kcne3, Kdm6b, Klf10, Klf11, Klf4, Klf6, Klf9, Klhl15, Lats2, Ldlr, Maff, Mafk, Map3k8, Mapk1ip1, Mapk1ip1l,
Mat2a, Mcl1, Mef2d, Midn, Mrps14, Myc, Naf1, Nampt, Ndel1, Nedd9, Nfil3, Nfkbia, Nfkbid, Nfkbiz, Nr4a1, Nr4a2, Nr4a3, Nxt1, Osm, Peli1, Per1, Phf13, Phlda1, Piga, Pik3r3,
Pim1, Pim3, Plk3, Pnrc1, Ppp1r15a, Ppp1r15b, Ptgs2, Rasd1, Rela, Rgs16, Rgs2, Rhob, Rnd1, Rnf122, Sat1, Sdc4, Sde2, Sertad1, Sertad3, Sgk1, Sik1, Slc19a2, Slc20a1, Slc25a25, Slc7a5,
Slco4a1, Snai1, Socs3, Spata2l, Spry2, Srf, Srgn, Srsf3, Tamalin, Thbd, Thbs1, Tiparp, Tle3, Tlnrd1, Tnfaip3, Traf4, Trib1, U2af1, Usp36, Vmp1, Vps37b, Zbtb14, Zbtb21, Zc3h12a, Zfand5,
Zfp36, Zfp36l1, Zfp59, Zfp60, Zfp607a, Zfp607b, Zfp626, Zfp850, Zkscan3, Zkscan4
